BMP signaling pathway
Homo sapiens, Gene Ontology annotations

The series of molecular signals initiated by the binding of a member of the BMP (bone morphogenetic protein) family to a receptor on the surface of a target cell, and ending with the regulation of a downstream cellular process, e.g. transcription.

Identifier: GO:0030509
Synonyms: BMP signalling pathway; bone morphogenetic protein signaling pathway; bone morphogenetic protein signalling pathway
Parent terms: is a transforming growth factor beta receptor superfamily signaling pathway; part of cellular response to BMP stimulus
Aspect: biological process
Evidence codes: IBA biological aspect of ancestor; IDA direct assay; IEA electronic annotation; IEP expression pattern; IGI genetic interaction; IMP mutant phenotype; ISS sequence or structural similarity; NAS non-traceable author statement; TAS traceable author statement

Genes annotated directly (47):
- HJV (hemojuvelin BMP co-receptor): involved in, IMP PMID:16604073; IGI with BMP2 (occurs in liver; part of cellular response to BMP stimulus) PMID:18326817; IBA
- POU5F1 (POU class 5 homeobox 1): involved in, IDA (part of heart induction; part of endodermal-mesodermal cell signaling) PMID:19736317
- DDX5 (DEAD-box helicase 5): involved in, IMP (occurs in pulmonary artery; occurs in vascular associated smooth muscle cell) PMID:18548003
- BMPR1B (bone morphogenetic protein receptor type 1B): involved in, NAS PMID:10051328; IDA PMID:12065756; IDA PMID:18184661; IDA PMID:18436533; 2 more
- USP9X (ubiquitin specific peptidase 9 X-linked): involved in, IDA PMID:19135894
- ACVR2A (activin A receptor type 2A): acts upstream of or within, IMP PMID:17472960 | involved in, IDA PMID:18436533; IMP PMID:19366699; IEA
- SMAD9 (SMAD family member 9): involved in, TAS PMID:19018011; IDA (part of intracellular iron ion homeostasis) PMID:31800957; ISS (occurs in liver); IBA; 1 more
- BMP7 (bone morphogenetic protein 7): involved in, TAS (has input BMP7; happens during dendrite development) PMID:11580864; IDA PMID:16049014; IDA PMID:17244894; IMP (part of cellular response to BMP stimulus) PMID:18326817; 4 more
- ACVR1 (activin A receptor type 1): involved in, IDA PMID:12065756; IDA PMID:18436533; IMP (part of positive regulation of vascular permeability; occurs in umbilical artery endothelial cell) PMID:26598555; ISS (part of outflow tract septum morphogenesis; part of atrioventricular valve morphogenesis; part of endocardial cushion morphogenesis; part of endocardial cushion fusion; part of atrial septum primum morphogenesis); 2 more
- HIVEP1 (HIVEP zinc finger 1): involved in, IDA PMID:17008448
- RGMB (repulsive guidance molecule BMP co-receptor b): involved in, ISS; IBA
- SMAD1 (SMAD family member 1): involved in, IDA PMID:18548003; TAS PMID:19018011; IMP PMID:19664780; IDA (part of intracellular iron ion homeostasis) PMID:31800957; 6 more
- ENG (endoglin): involved in, TAS PMID:11382917
- SMAD5 (SMAD family member 5): involved in, TAS PMID:19018011; IDA (part of intracellular iron ion homeostasis) PMID:31800957; ISS (occurs in liver); ISS; 1 more
- SMAD4 (SMAD family member 4): involved in, IMP PMID:19366699; IGI with RNAcentral:URS0000554A4F_9606 PMID:22821565; IDA PMID:8637600; IDA PMID:9389648; 3 more
- ACVRL1 (activin A receptor like type 1): involved in, IDA PMID:12065756; IMP PMID:19366699; IMP (has input GDF2; has input BMP10) PMID:19903896; IDA PMID:22718755; 3 more
- RUNX2 (RUNX family transcription factor 2): involved in, ISS
- PDCD4 (programmed cell death 4): involved in, IDA (occurs in pulmonary artery; occurs in vascular associated smooth muscle cell) PMID:18548003
- HFE (homeostatic iron regulator): involved in, IDA PMID:24904118
- SLC39A5 (solute carrier family 39 member 5): involved in, IMP PMID:24891338
- DLX5 (distal-less homeobox 5): involved in, ISS; IEA
- PPARG (peroxisome proliferator activated receptor gamma): involved in, IGI with BMP2 (occurs in smooth muscle cell of the pulmonary artery; causally upstream of negative regulation of smooth muscle cell proliferation; has input BMP2) PMID:18382765
- SMURF1 (SMAD specific E3 ubiquitin protein ligase 1): involved in, IDA PMID:21572392
- BMP10 (bone morphogenetic protein 10): acts upstream of or within, IDA PMID:16049014 | involved in, IDA PMID:16049014; IDA PMID:17068149; IDA (has input BMP10) PMID:19903896; IBA; 1 more
- GDF6 (growth differentiation factor 6): involved in, IDA PMID:16049014; IBA; IEA
- BMPR2 (bone morphogenetic protein receptor type 2): involved in, IMP PMID:12045205; IMP PMID:17992660; IGI with BMP2 (occurs in smooth muscle cell of the pulmonary artery; part of negative regulation of smooth muscle cell differentiation; has input BMP2) PMID:18382765; IDA PMID:18436533; 6 more
- TGFBR3 (transforming growth factor beta receptor 3): involved in, IDA PMID:18184661
- SMAD6 (SMAD family member 6): involved in, IDA PMID:23455153; IBA
- USP9Y (ubiquitin specific peptidase 9 Y-linked): involved in, ISS
- BMPR1A (bone morphogenetic protein receptor type 1A): involved in, IDA PMID:12065756; IDA PMID:18436533; IMP (occurs in microvascular endothelial cell; causally upstream of positive regulation of gene expression; part of angiogenesis) PMID:24882581; IDA PMID:24904118; 4 more
- CHRD (chordin): involved in, IMP (part of spinal cord dorsal/ventral patterning) PMID:11472837; IEA
- MIR21 (microRNA 21): involved in, IMP (occurs in pulmonary artery; occurs in vascular associated smooth muscle cell; part of positive regulation of vascular associated smooth muscle cell differentiation) PMID:18548003
- MAPK3 (mitogen-activated protein kinase 3): involved in, IMP PMID:19664780
- TMEM100 (transmembrane protein 100): involved in, IDA PMID:22783020; IBA
- SCX (scleraxis bHLH transcription factor): involved in, ISS
- BMP2 (bone morphogenetic protein 2): acts upstream of or within, IMP PMID:17472960 | involved in, IDA PMID:16049014; IEP PMID:16194878; IDA PMID:16771708; IMP PMID:17992660; 16 more
- BMP4 (bone morphogenetic protein 4): acts upstream of or within, IMP PMID:17472960 | involved in, IDA (has input BMP4) PMID:10748465; IDA PMID:16816361; IDA PMID:17244894; IMP PMID:17992660; 8 more
- TMEM119 (transmembrane protein 119): involved in, ISS; IEA
- MEGF8 (multiple EGF like domains 8): involved in, ISS (results in morphogenesis of ophthalmic nerve); IEA
- GDF7 (growth differentiation factor 7): involved in, IDA PMID:16049014; IBA
- GDF5 (growth differentiation factor 5): involved in, IDA PMID:21976273; IDA PMID:25092592; IBA
- SACK1G (scaffolding CK1 anchoring protein G): involved in, IDA PMID:24554596; IBA
- ACVR2B (activin A receptor type 2B): involved in, IDA PMID:18436533; IMP PMID:19903896; IDA (part of intracellular iron ion homeostasis) PMID:31800957; TAS PMID:8622651; 1 more
- GDF2 (growth differentiation factor 2): involved in, IDA PMID:17068149; IDA PMID:19366699; IDA (has input GDF2) PMID:19903896; IDA (has input GDF2) PMID:32082362; 2 more
- BMP6 (bone morphogenetic protein 6): involved in, IMP (occurs in liver; part of cellular response to BMP stimulus) PMID:18326817; IDA PMID:18436533; IDA (part of positive regulation of vascular permeability; occurs in umbilical artery endothelial cell) PMID:26598555; IDA (part of intracellular iron ion homeostasis) PMID:31800957; 2 more
- BMP5 (bone morphogenetic protein 5): involved in, IDA (has input BMP5; happens during dendrite development) PMID:11580864; IBA; IEA
- USP15 (ubiquitin specific peptidase 15): involved in, IDA PMID:21947082

Genes annotated directly: involved in, IBA (11):
- SCUBE1 (signal peptide, CUB domain and EGF like domain containing 1)
- BMP8A (bone morphogenetic protein 8a)
- GDF1 (growth differentiation factor 1)
- AMHR2 (anti-Mullerian hormone receptor type 2)
- BMP8B (bone morphogenetic protein 8b)
- LEFTY1 (left-right determination factor 1)
- SCUBE2 (signal peptide, CUB domain and EGF like domain containing 2)
- LEFTY2 (left-right determination factor 2)
- SCUBE3 (signal peptide, CUB domain and EGF like domain containing 3)
- GDF3 (growth differentiation factor 3)
- RGMA (repulsive guidance molecule BMP co-receptor a)

Genes annotated directly: involved in, IEA (6):
ATF2, BMPER, DLX3, NFIA, NOG, SOSTDC1

Complexes and other annotated entities (1):
- SMAD1-SMAD4 complex: involved in, IDA PMID:8637600
